# GO0043292 contractile fiber

Organism: Rattus norvegicus
Source: miEAA, miRWalk GO mature

microRNAs (3):
- rno-miR-23a-3p
- rno-miR-1-3p
- rno-miR-27a-3p
